Organism: Rattus norvegicus
Source: miRecords validated targets

Validated targets (2):
- Tagln (transgelin): PMID 18258830
- Vim (vimentin): PMID 18258830

microRNA: rno-miR-320
